Disease: limb-girdle muscular dystrophy
Species: Caenorhabditis elegans
Database: Alliance of Genome Resources disease annotations
Description: A muscular dystrophy that is characterized by weakening of the muscles of the hip and shoulders which comprise the limb girdle muscles.
Identifier: DOID:11724
Synonyms: Erb's muscular dystrophy; Leyden-Mbius muscular dystrophy; limb-girdle muscular dystrophies; Limb-Girdle Syndrome; myopathic limb-girdle syndrome
Parent terms: is a muscular dystrophy
Child terms with annotated genes: inclusion body myopathy with Paget disease of bone and frontotemporal dementia (8); congenital muscular dystrophy with cataracts and intellectual disability (1); diaphyseal medullary stenosis with malignant fibrous histiocytoma (1); autosomal dominant limb-girdle muscular dystrophy (14); autosomal recessive limb-girdle muscular dystrophy (30)
Evidence codes: IEA electronic annotation; IMP mutant phenotype

Associated genes (4):
- sgn-1 (Sarcoglycan complex subunit protein): implicated via orthology, IEA based on Sgcg (Mmu)
- gsr-1 (Glutathione reductase, mitochondrial): implicated via orthology, IEA based on GLR1 (Sce)
- fer-1 (C2 domain-containing protein;Sperm vesicle fusion protein fer-1): implicated via orthology, IEA based on myof (Dre) | implicated, IMP (hc1) PMID:19755517; IMP (hc24) PMID:19755517; IMP (hc24) PMID:24244862
- trip-4 (TRIP4/RQT4 C2HC5-type zinc finger domain-containing protein): implicated via orthology, IEA based on TRIP4 (Hsa)

Further genes annotated to more specific terms (45):
sgca-1, nex-2, W02B3.7, unc-22, ifa-1, ifc-1, dnj-24, msi-1, trpp-11, rme-2, T07D3.4, sgcb-1, cdc-48.1, B0228.7, sqd-1, mua-6, nhl-1, dgn-1, ifa-3, cav-1, W02B3.4, hrpa-1, T07A5.1, ifb-2, igdb-2,
unc-97, lmn-1, tsr-1, dgn-2, F56F11.4, cdc-48.2, lam-3, F23F1.5, tag-335, anoh-1, rpt-6, nhr-48, clp-1, Y22D7AL.11, hmgr-1, clp-7, dnj-13, inpp-5K, alp-1, daf-12
